Organism: Homo sapiens
Source: miEAA, NPInter mature

microRNAs (16):
- hsa-miR-106a-3p
- hsa-miR-106b-3p
- hsa-miR-133a-3p
- hsa-miR-133b
- hsa-miR-17-3p
- hsa-miR-196a-3p
- hsa-miR-196b-3p
- hsa-miR-20a-3p
- hsa-miR-20b-3p
- hsa-miR-4458
- hsa-miR-4500
- hsa-miR-519d-3p
- hsa-miR-526b-3p
- hsa-miR-542-3p
- hsa-miR-93-3p
- hsa-miR-98-5p

microRNA set: PLEKHA8
